Organism: Homo sapiens
Source: Harmonizome dataset GO Biological Process Annotations 2015
Set type: biological process

Genes (2):
F12, KLKB1

Gene list: factor xii activation
Any process that activates Factor XII (Hageman factor). Factor XII is a protein synthesized by the liver that circulates in an inactive form until it encounters collagen or basement membrane or activated platelets (as occurs at the site of endothelial injury). Factor XII then undergoes a conformational change (becoming factor XIIa), exposing an active serine center that can subsequently cleave protein substrates and activate a variety of mediator systems. Factor XII is a participant in the clotting cascade as well as the kinin cascade. (Gene Ontology, GO_0002542)
Link: http://amigo.geneontology.org/amigo/term/GO:0002542
